Organism: Homo sapiens
Source: miEAA, GO Annotations indirect mature

microRNAs (779):
hsa-miR-6787-3p hsa-miR-6739-5p hsa-miR-4441 hsa-miR-376a-3p hsa-miR-4774-3p hsa-miR-4500 hsa-miR-526b-3p hsa-miR-150-5p hsa-miR-6847-5p hsa-miR-365b-5p hsa-miR-4665-5p hsa-miR-412-3p hsa-miR-6781-3p hsa-miR-3940-5p hsa-miR-6869-5p hsa-miR-613 hsa-miR-606 hsa-miR-1290 hsa-miR-940 hsa-miR-6742-3p hsa-miR-3149 hsa-miR-4667-3p hsa-miR-377-5p hsa-miR-132-3p hsa-miR-365a-5p
hsa-miR-7704 hsa-miR-6808-3p hsa-miR-612 hsa-miR-6808-5p hsa-miR-3187-5p hsa-miR-371a-5p hsa-miR-4756-5p hsa-miR-520d-3p hsa-miR-5590-3p hsa-miR-4428 hsa-miR-1250-3p hsa-miR-1251-3p hsa-miR-214-3p hsa-miR-6783-3p hsa-miR-6802-3p hsa-miR-125b-5p hsa-miR-605-3p hsa-miR-6758-3p hsa-miR-6781-5p hsa-miR-423-5p hsa-miR-4793-3p hsa-miR-3919 hsa-miR-664a-5p hsa-miR-1247-3p hsa-miR-6799-5p
hsa-miR-4691-5p hsa-miR-4287 hsa-miR-548ae-3p hsa-miR-374c-5p hsa-miR-6128 hsa-miR-892b hsa-miR-5582-5p hsa-miR-873-3p hsa-miR-520g-5p hsa-miR-3192-5p hsa-miR-6746-5p hsa-miR-6840-3p hsa-miR-1178-5p hsa-miR-5189-5p hsa-miR-6088 hsa-miR-6860 hsa-miR-7110-3p hsa-miR-3929 hsa-miR-6510-3p hsa-miR-520b-3p hsa-miR-6890-5p hsa-miR-744-3p hsa-miR-6852-5p hsa-miR-17-5p hsa-miR-582-5p
hsa-miR-203a-3p hsa-miR-1266-5p hsa-miR-374a-5p hsa-miR-4723-3p hsa-miR-4524b-3p hsa-miR-130b-5p hsa-miR-4722-5p hsa-miR-4439 hsa-miR-193b-5p hsa-miR-526a-5p hsa-miR-16-5p hsa-miR-758-3p hsa-miR-223-5p hsa-miR-548am-3p hsa-miR-1914-3p hsa-miR-708-5p hsa-miR-1343-5p hsa-miR-221-5p hsa-miR-498-5p hsa-miR-485-5p hsa-miR-548z hsa-miR-4458 hsa-miR-216a-3p hsa-miR-450b-5p hsa-miR-6772-3p
hsa-miR-4753-3p hsa-miR-4705 hsa-miR-548x-3p hsa-miR-1273h-5p hsa-miR-522-5p hsa-miR-518e-5p hsa-miR-26b-3p hsa-miR-30c-1-3p hsa-miR-15b-5p hsa-miR-2114-5p hsa-miR-6721-5p hsa-miR-302e hsa-miR-410-5p hsa-miR-8052 hsa-miR-511-3p hsa-miR-5001-3p hsa-miR-3152-5p hsa-miR-6771-5p hsa-miR-3609 hsa-miR-1303 hsa-miR-4476 hsa-miR-1277-5p hsa-miR-6870-5p hsa-miR-193a-3p hsa-miR-5698
hsa-miR-124-5p hsa-miR-576-3p hsa-miR-25-3p hsa-miR-6769b-3p hsa-miR-8058 hsa-miR-6856-3p hsa-miR-3167 hsa-miR-6731-5p hsa-miR-3689d hsa-miR-4795-5p hsa-miR-548ax hsa-miR-4267 hsa-miR-603 hsa-miR-4448 hsa-miR-340-5p hsa-miR-23c hsa-miR-199a-5p hsa-miR-196a-3p hsa-miR-518f-5p hsa-miR-376a-5p hsa-miR-4511 hsa-miR-130a-5p hsa-miR-4755-3p hsa-miR-4723-5p hsa-miR-1343-3p
hsa-miR-625-5p hsa-miR-6756-3p hsa-miR-3118 hsa-miR-128-3p hsa-let-7c-5p hsa-miR-595 hsa-miR-1266-3p hsa-miR-3689c hsa-miR-513a-3p hsa-miR-128-2-5p hsa-miR-4794 hsa-miR-1233-5p hsa-miR-1286 hsa-miR-5589-3p hsa-miR-4708-3p hsa-miR-3137 hsa-miR-4525 hsa-miR-4701-5p hsa-miR-3160-3p hsa-miR-6883-5p hsa-miR-577 hsa-miR-6836-3p hsa-miR-548ao-5p hsa-miR-4252 hsa-miR-6849-3p
hsa-miR-6754-5p hsa-miR-6859-3p hsa-miR-6715b-5p hsa-miR-548as-3p hsa-miR-6845-3p hsa-miR-6502-3p hsa-miR-590-3p hsa-miR-3164 hsa-miR-4722-3p hsa-miR-4690-3p hsa-miR-610 hsa-miR-335-5p hsa-miR-6813-3p hsa-miR-552-5p hsa-miR-6790-3p hsa-miR-3159 hsa-miR-6837-3p hsa-miR-650 hsa-miR-4770 hsa-miR-197-3p hsa-miR-3938 hsa-miR-5694 hsa-miR-766-3p hsa-miR-3065-5p hsa-miR-4513
hsa-miR-6511a-5p hsa-miR-8055 hsa-miR-106b-3p hsa-miR-4289 hsa-miR-147b-3p hsa-miR-34b-3p hsa-miR-4787-5p hsa-miR-3132 hsa-miR-5697 hsa-miR-20b-3p hsa-miR-211-3p hsa-miR-4638-5p hsa-miR-215-5p hsa-miR-148a-5p hsa-miR-3145-5p hsa-miR-3688-3p hsa-miR-3190-3p hsa-miR-520h hsa-miR-23b-3p hsa-miR-320d hsa-miR-4537 hsa-miR-1224-3p hsa-miR-92a-3p hsa-miR-6738-5p hsa-miR-3689b-3p
hsa-miR-107 hsa-miR-520a-3p hsa-miR-557 hsa-miR-4708-5p hsa-miR-1252-5p hsa-miR-516b-3p hsa-miR-4270 hsa-miR-497-3p hsa-miR-1206 hsa-miR-3612 hsa-miR-146a-5p hsa-miR-192-5p hsa-miR-4781-5p hsa-miR-1470 hsa-miR-4429 hsa-miR-7111-5p hsa-miR-4695-5p hsa-miR-515-5p hsa-miR-873-5p hsa-miR-3620-3p hsa-let-7i-5p hsa-miR-3174 hsa-miR-548s hsa-miR-655-3p hsa-miR-6516-5p
hsa-miR-4796-3p hsa-miR-4699-5p hsa-miR-3187-3p hsa-miR-5006-3p hsa-miR-7153-5p hsa-miR-22-5p hsa-miR-548ah-3p hsa-miR-4719 hsa-miR-1245a hsa-miR-182-3p hsa-miR-519b-5p hsa-miR-6779-5p hsa-miR-302a-3p hsa-miR-1200 hsa-miR-6884-3p hsa-miR-6124 hsa-miR-4662a-3p hsa-miR-29b-2-5p hsa-miR-548u hsa-miR-9-5p hsa-miR-7162-3p hsa-miR-4679 hsa-miR-10b-5p hsa-miR-570-3p hsa-miR-6734-3p
hsa-miR-101-5p hsa-miR-6864-3p hsa-miR-149-3p hsa-miR-564 hsa-miR-519d-3p hsa-miR-5011-5p hsa-miR-1825 hsa-miR-4753-5p hsa-miR-6499-3p hsa-miR-3915 hsa-miR-6793-3p hsa-miR-4800-5p hsa-miR-1304-3p hsa-miR-4772-3p hsa-miR-29b-3p hsa-miR-6823-5p hsa-miR-6754-3p hsa-miR-372-3p hsa-miR-142-5p hsa-miR-6848-3p hsa-miR-145-5p hsa-miR-383-3p hsa-miR-346 hsa-miR-378a-5p hsa-miR-615-5p
hsa-miR-3153 hsa-miR-6832-3p hsa-miR-6814-5p hsa-miR-194-5p hsa-miR-9-3p hsa-miR-520e-3p hsa-miR-1827 hsa-miR-128-1-5p hsa-miR-193b-3p hsa-miR-1229-3p hsa-miR-34a-5p hsa-miR-520g-3p hsa-miR-6791-3p hsa-miR-4493 hsa-miR-204-5p hsa-miR-8061 hsa-miR-4647 hsa-miR-4662b hsa-miR-4703-5p hsa-miR-194-3p hsa-miR-558 hsa-miR-6778-3p hsa-miR-602 hsa-miR-20b-5p hsa-miR-548h-3p
hsa-miR-4423-5p hsa-miR-222-3p hsa-miR-6083 hsa-miR-6792-5p hsa-miR-3622b-3p hsa-miR-6831-5p hsa-miR-320c hsa-miR-1307-3p hsa-miR-764 hsa-miR-23b-5p hsa-miR-4755-5p hsa-miR-4663 hsa-miR-219a-2-3p hsa-miR-548aw hsa-miR-6867-3p hsa-miR-30c-2-3p hsa-miR-5194 hsa-miR-4284 hsa-miR-6826-5p hsa-miR-99b-5p hsa-miR-6733-3p hsa-miR-548at-3p hsa-miR-4438 hsa-miR-4306 hsa-miR-5692c
hsa-miR-5690 hsa-miR-1225-5p hsa-miR-513c-3p hsa-miR-1285-3p hsa-miR-6732-3p hsa-miR-362-3p hsa-miR-4640-3p hsa-miR-6855-3p hsa-miR-183-5p hsa-miR-4797-5p hsa-miR-106b-5p hsa-miR-588 hsa-miR-1976 hsa-miR-6789-3p hsa-miR-186-3p hsa-miR-4677-5p hsa-miR-6817-3p hsa-miR-4694-3p hsa-miR-3127-5p hsa-miR-212-5p hsa-miR-376b-3p hsa-miR-30b-3p hsa-miR-6873-3p hsa-miR-3613-3p hsa-miR-518e-3p
hsa-miR-4529-5p hsa-miR-3184-5p hsa-miR-4635 hsa-miR-4435 hsa-miR-3622a-3p hsa-miR-6753-5p hsa-miR-369-3p hsa-miR-3180-5p hsa-miR-548c-3p hsa-miR-4728-5p hsa-miR-296-3p hsa-miR-4649-3p hsa-miR-4668-5p hsa-miR-103a-2-5p hsa-miR-4710 hsa-miR-378a-3p hsa-miR-1911-3p hsa-miR-6073 hsa-miR-490-3p hsa-miR-567 hsa-miR-6875-3p hsa-miR-199b-5p hsa-miR-921 hsa-miR-6500-3p hsa-miR-3927-3p
hsa-miR-431-5p hsa-let-7a-5p hsa-miR-214-5p hsa-miR-4433a-3p hsa-miR-6878-3p hsa-miR-4451 hsa-miR-93-5p hsa-miR-4707-3p hsa-miR-210-3p hsa-miR-3127-3p hsa-miR-6878-5p hsa-miR-6765-3p hsa-miR-5007-5p hsa-miR-205-5p hsa-miR-6785-5p hsa-miR-4487 hsa-miR-8087 hsa-miR-5195-3p hsa-miR-1226-3p hsa-miR-6134 hsa-miR-7854-3p hsa-miR-7113-3p hsa-miR-410-3p hsa-miR-6744-3p hsa-miR-661
hsa-miR-520c-3p hsa-miR-6888-3p hsa-miR-20a-5p hsa-miR-3199 hsa-miR-4324 hsa-miR-6722-5p hsa-miR-493-5p hsa-miR-6853-3p hsa-miR-4709-5p hsa-miR-7851-3p hsa-miR-6892-3p hsa-miR-361-3p hsa-miR-98-5p hsa-miR-143-5p hsa-miR-3185 hsa-miR-345-3p hsa-miR-6760-5p hsa-miR-4789-5p hsa-miR-544b hsa-miR-6132 hsa-let-7d-5p hsa-miR-5192 hsa-miR-3663-5p hsa-miR-516a-3p hsa-miR-4522
hsa-miR-1914-5p hsa-miR-6078 hsa-miR-548ap-3p hsa-miR-4481 hsa-miR-2115-5p hsa-miR-4426 hsa-miR-5680 hsa-miR-342-3p hsa-miR-548t-3p hsa-miR-548aj-3p hsa-miR-6812-3p hsa-miR-762 hsa-miR-7-5p hsa-miR-4777-5p hsa-miR-4465 hsa-miR-125a-3p hsa-miR-4269 hsa-miR-30a-5p hsa-miR-6720-5p hsa-miR-4739 hsa-miR-6867-5p hsa-miR-4692 hsa-miR-3934-5p hsa-miR-6872-3p hsa-miR-3139
hsa-miR-4506 hsa-miR-7855-5p hsa-miR-18a-3p hsa-miR-4685-3p hsa-miR-5571-5p hsa-miR-4699-3p hsa-miR-653-3p hsa-miR-28-5p hsa-miR-320a-3p hsa-miR-297 hsa-miR-4709-3p hsa-miR-122-3p hsa-miR-6796-3p hsa-miR-4514 hsa-miR-101-3p hsa-miR-3926 hsa-miR-2116-5p hsa-miR-939-3p hsa-miR-939-5p hsa-miR-518d-5p hsa-miR-3662 hsa-miR-3606-5p hsa-miR-320b hsa-miR-3682-5p hsa-miR-6747-3p
hsa-miR-6741-3p hsa-miR-218-5p hsa-miR-5004-3p hsa-miR-1264 hsa-miR-3190-5p hsa-miR-4735-5p hsa-miR-6893-5p hsa-miR-6793-5p hsa-miR-655-5p hsa-miR-548ah-5p hsa-miR-8063 hsa-miR-5580-3p hsa-miR-7703 hsa-miR-6756-5p hsa-miR-4698 hsa-miR-615-3p hsa-miR-2053 hsa-miR-6728-3p hsa-miR-3611 hsa-miR-3529-5p hsa-miR-329-3p hsa-miR-4757-5p hsa-miR-4490 hsa-miR-616-5p hsa-miR-3128
hsa-miR-31-3p hsa-let-7g-3p hsa-miR-6835-5p hsa-miR-377-3p hsa-miR-99a-5p hsa-miR-92a-2-5p hsa-miR-6843-3p hsa-miR-548aq-3p hsa-miR-5571-3p hsa-miR-3133 hsa-miR-7113-5p hsa-miR-6890-3p hsa-miR-5693 hsa-miR-4645-5p hsa-miR-23a-5p hsa-miR-8085 hsa-miR-4673 hsa-miR-523-5p hsa-miR-876-5p hsa-miR-6081 hsa-miR-324-5p hsa-miR-1252-3p hsa-miR-6801-5p hsa-miR-146b-5p hsa-miR-4430
hsa-let-7b-5p hsa-let-7a-2-3p hsa-miR-373-3p hsa-miR-518a-5p hsa-miR-5588-3p hsa-miR-549a-3p hsa-miR-5189-3p hsa-miR-2682-3p hsa-miR-556-5p hsa-miR-6501-5p hsa-miR-4472 hsa-miR-5010-5p hsa-miR-155-5p hsa-miR-562 hsa-let-7c-3p hsa-miR-648 hsa-miR-6770-5p hsa-miR-5010-3p hsa-miR-6749-3p hsa-miR-5009-5p hsa-miR-548bb-3p hsa-miR-6766-5p hsa-miR-548j-3p hsa-miR-4282 hsa-miR-5692a
hsa-miR-7977 hsa-miR-665 hsa-miR-520c-5p hsa-miR-1275 hsa-miR-4507 hsa-miR-5193 hsa-miR-888-5p hsa-miR-4421 hsa-miR-6836-5p hsa-miR-3163 hsa-miR-484 hsa-miR-4775 hsa-miR-1-3p hsa-miR-6795-3p hsa-miR-3136-5p hsa-miR-1246 hsa-miR-10a-5p hsa-miR-660-3p hsa-miR-943 hsa-miR-106a-5p hsa-miR-124-3p hsa-miR-6729-3p hsa-miR-3120-5p hsa-miR-640 hsa-miR-3529-3p
hsa-miR-7975 hsa-miR-941 hsa-miR-433-5p hsa-miR-519c-5p hsa-miR-6727-3p hsa-miR-129-5p hsa-miR-1292-3p hsa-miR-4302 hsa-miR-4257 hsa-miR-6865-3p hsa-miR-4279 hsa-miR-6855-5p hsa-miR-1227-3p hsa-miR-190a-3p hsa-miR-548d-3p hsa-miR-1288-5p hsa-miR-6821-3p hsa-miR-2681-5p hsa-miR-5093 hsa-miR-744-5p hsa-miR-6887-3p hsa-miR-5088-3p hsa-miR-185-5p hsa-miR-4670-3p hsa-miR-8079
hsa-miR-6755-5p hsa-miR-3928-3p hsa-miR-7106-5p hsa-miR-6780a-5p hsa-miR-1282 hsa-miR-3689a-3p hsa-miR-3175 hsa-miR-4715-3p hsa-miR-5585-3p hsa-miR-302b-3p hsa-miR-3664-3p hsa-miR-4732-3p hsa-miR-628-5p hsa-miR-143-3p hsa-miR-100-5p hsa-miR-548ay-3p hsa-miR-4717-3p hsa-miR-6829-3p hsa-miR-527 hsa-miR-455-3p hsa-miR-3183 hsa-miR-6734-5p hsa-miR-148b-3p hsa-miR-4268 hsa-miR-216a-5p
hsa-miR-302d-3p hsa-miR-4674 hsa-miR-6090 hsa-miR-367-5p hsa-miR-345-5p hsa-miR-4765 hsa-miR-6820-3p hsa-miR-3942-5p hsa-miR-548aa hsa-miR-371b-5p hsa-miR-548ac hsa-miR-4786-3p hsa-miR-4469 hsa-miR-6126 hsa-miR-569 hsa-miR-4519 hsa-miR-554 hsa-miR-1281 hsa-miR-4518 hsa-miR-937-5p hsa-miR-23a-3p hsa-miR-3652 hsa-miR-4677-3p hsa-miR-3170 hsa-miR-4644
hsa-miR-3691-3p hsa-miR-4258 hsa-let-7g-5p hsa-miR-8485 hsa-miR-6851-5p hsa-miR-384 hsa-miR-760 hsa-miR-6512-3p hsa-miR-7162-5p hsa-miR-373-5p hsa-miR-6804-3p hsa-miR-3162-5p hsa-miR-623 hsa-miR-1228-3p hsa-miR-6833-5p hsa-miR-4517 hsa-miR-4752 hsa-miR-4447 hsa-miR-589-5p hsa-miR-519a-5p hsa-miR-379-5p hsa-miR-5583-3p hsa-miR-3664-5p hsa-miR-7151-3p hsa-miR-6884-5p
hsa-miR-6792-3p hsa-miR-1321 hsa-miR-197-5p hsa-miR-7160-5p hsa-miR-4485-5p hsa-miR-3681-3p hsa-let-7f-5p hsa-miR-5582-3p hsa-miR-507 hsa-miR-27b-3p hsa-miR-6788-5p hsa-miR-3614-5p hsa-miR-423-3p hsa-miR-153-3p hsa-miR-6086 hsa-miR-1297 hsa-miR-26b-5p hsa-miR-3672 hsa-miR-759 hsa-miR-2276-3p hsa-miR-6857-3p hsa-miR-24-3p hsa-miR-4492 hsa-miR-6733-5p hsa-miR-5701
hsa-miR-331-3p hsa-miR-4446-3p hsa-miR-3941 hsa-miR-134-5p hsa-miR-6876-5p hsa-miR-3194-3p hsa-miR-5685 hsa-miR-3184-3p hsa-miR-206 hsa-miR-5580-5p hsa-miR-4773 hsa-miR-6165 hsa-miR-4437 hsa-miR-211-5p hsa-miR-298 hsa-miR-342-5p hsa-miR-26a-5p hsa-miR-3680-3p hsa-miR-19b-3p hsa-miR-372-5p hsa-miR-4768-3p hsa-miR-411-5p hsa-miR-8073 hsa-let-7e-5p hsa-miR-671-5p
hsa-miR-18a-5p hsa-miR-8069 hsa-miR-374b-5p hsa-miR-221-3p hsa-miR-4760-5p hsa-miR-6832-5p hsa-miR-4330 hsa-miR-3606-3p hsa-miR-1306-5p hsa-miR-5001-5p hsa-miR-508-5p hsa-miR-6778-5p hsa-miR-5197-5p hsa-miR-4745-5p hsa-miR-7161-5p hsa-miR-3138 hsa-miR-17-3p hsa-miR-6736-3p hsa-miR-5692b hsa-miR-4478 hsa-miR-2467-3p hsa-miR-8065 hsa-miR-8077 hsa-miR-135a-3p hsa-miR-1910-3p
hsa-miR-1278 hsa-miR-302c-3p hsa-miR-4498 hsa-miR-6826-3p

microRNA set: electron transfer activity (GO:0009055)
